Muscular Dystrophy, Duchenne
Homo sapiens, Harmonizome dataset HuGE Navigator Gene-Phenotype Associations

A muscular dystrophy that has_material_basis_in X-linked disease caused by mutations in the DMD gene found on the X chromosome. It is characterized by rapidly progressing muscle weakness and muscle atrophy initially involving the lower extremities and eventually affecting the whole body. It affects males whereas females can be carriers. The symptoms start before the age of six and may appear at infancy. (Human Disease Ontology, DOID_11723)

Set type: phenotype
Association: gene-phenotype associations by automated GWAS curation
Measurement: genetic association by text-mining

Genes (8):
DMD HLA-DRB1 LTBP4 TGFBR2 FKTN HLA-B HLA-A SPP1
